# left-handed Z-DNA binding

Organism: Xenopus tropicalis
Source: Gene Ontology annotations
Aspect: molecular function
Evidence codes: IBA biological aspect of ancestor

Binding to DNA in the Z form, i.e. a left-handed helix in which the phosphate backbone zigzags.

Genes annotated directly (1):
- zbp1 (Z-DNA binding protein 1): enables, IBA

Identifier: GO:0003692
Parent terms: is a double-stranded DNA binding
